Organism: Homo sapiens
Source: miEAA, MNDR precursor

microRNAs (1):
hsa-let-7i

microRNA set: Pancreatitis
